# Malignant Carcinoid Syndrome

Organism: Homo sapiens
Source: DisGeNET, all sources
Class: Disease or Syndrome

Score 0.3 or more (1):
- SDHD (succinate dehydrogenase complex subunit D)

Score 0.1 to 0.3 (1):
SST

Score below 0.1, mostly text-mined (23):
- CHGA (chromogranin A)
- CYP2D6 (cytochrome P450 family 2 subfamily D member 6 (gene/pseudogene))
- PTPRF (protein tyrosine phosphatase receptor type F)
- AFP (alpha fetoprotein)
- CYP2C19 (cytochrome P450 family 2 subfamily C member 19)
- ELK3 (ETS transcription factor ELK3)
- EPHB1 (EPH receptor B1)
- GHRH (growth hormone releasing hormone)
- GNA12 (G protein subunit alpha 12)
- GRN (granulin precursor)
- GUCY2C (guanylate cyclase 2C)
- HTR1A (5-hydroxytryptamine receptor 1A)
- HTR2A (5-hydroxytryptamine receptor 2A)
- IGF1 (insulin like growth factor 1)
- IGFBP1 (insulin like growth factor binding protein 1)
- IGFBP2 (insulin like growth factor binding protein 2)
- MEN1 (menin 1)
- NOTCH1 (notch receptor 1)
- PPY (pancreatic polypeptide)
- SLC6A2 (solute carrier family 6 member 2)
- SLC6A4 (solute carrier family 6 member 4)
- UCP3 (uncoupling protein 3)
- NLRP12 (NLR family pyrin domain containing 12)

UMLS: C0024586
